Organism: Homo sapiens
Source: KEA3, GTEx.coexp library
Content: genes co-expressed with the kinase across GTEx samples

Co-expressed genes (300):
AAK1 ABHD8 ACOT7 ACTL6B ADCY1 ADD2 ADGRA1 ADGRB2 ADGRB3 ADGRL1 AGAP2 AGAP3 AGBL4 AMIGO1 AMPH ANK2 ANKRD24 ANKRD34C-AS1 AP3B2 APBA1 APBA2 APBB1 ARHGAP44 ASTN1 ATCAY
ATL1 ATP1A3 ATP2B2 ATP2B3 ATP6V0A1 ATRNL1 B4GALNT1 BMERB1 BRINP1 BRSK1 BSN C11orf87 C1orf216 CA11 CABP1 CACNA1B CACNB3 CACNG2 CACNG3 CALHM1 CALM1 CALM3 CAMK1G CAMK2A CAMKK1
CAMTA2 CASKIN1 CBLN2 CCDC184 CCK CDH10 CDH18 CDK5R1 CDK5R2 CELF4 CELF5 CEND1 CHD5 CHN1 CHRNB2 CIT CLEC2L CLIP3 CLSTN1 CNKSR2 CNNM1 CNTNAP1 COL26A1 CPLX1 CPT1C
CREG2 CRMP1 CRTC1 CSMD1 CTXN2 CYFIP2 DAGLA DCTN1 DENND6B DLG4 DLGAP1 DLGAP1-AS4 DLGAP2 DNM1 DOC2A DOCK3 DPF1 DPP6 DYNC1I1 EIF4E1B ELAVL4 EPHX4 ERC2 FAIM2 FAM120A2P
FAM131A FAM163B FAM171A2 FAM234B FAM241B FAM81A FAXC FBLL1 FBXO41 FRMPD4 FRRS1L FSD1 FSTL4 GABBR2 GABRA1 GABRB2 GABRB3 GABRG2 GAP43 GDAP1L1 GDI1 GDPD1 GLRB GNB1 GNG3
GPR162 GPR61 GPRASP3 GPRIN1 GRIA2 GRIN1 GRIN2A HAPLN4 HCN1 HECW1 HPCAL4 HTR5A HTR5A-AS1 INA IQSEC2 IQSEC3 JPH4 KCNA2 KCNC2 KCNH3 KCNIP4 KCNJ9 KCNQ2 KCNS1 KCNV1
KIAA0319 KIAA0513 KIAA1549L KIF1A KIF3C KIF5A KLC2 KNDC1 KRT222 LHFPL4 LINC01007 LINC01963 LINC02389 LINGO1 LRFN2 LRFN5 LRRC4 LRRTM2 LRRTM3 LRRTM4 LZTS3 MAGEE1 MAP1A MAP7D2 MAPK10
MAPK8IP2 MAPT MCHR2 MEGF8 MGAT5B MIR124-2HG MIR600HG MLLT11 MOAP1 MYO5A MYT1L NAP1L2 NAPB NDRG3 NDST3 NELL1 NELL2 NMNAT2 NOL4 NOS1AP NPM2 NRGN NRSN2 NSF NUDCD3
NYAP1 OLFM1 OLFM3 OPCML OR14I1 PABPC1L2A PABPC1L2B PACSIN1 PAK1 PCNX2 PDXP PDZD4 PELI3 PGBD5 PHF24 PHYHIP PNMA3 PNMA8A PNMA8B PRKAR1B PRKCZ PRMT8 PRR36 PRRT1 PRRT3
PTPRD-DT PTPRT R3HDM1 RAB3A RAB6B REEP2 RELL2 RGS4 RGS7 RIMKLA RIMS3 RIMS4 RNFT2 RPH3A RTN1 RTN3 RUNDC3A SCAMP5 SCN2B SCN8A SEMA4F SEPTIN3 SEPTIN5 SH3GL2 SLC12A5
SLC17A7 SLC4A10 SLC6A17 SLITRK5 SMIM43 SNAP91 SNCB SNPH SOHLH1 SPRYD3 SPTAN1 STMN3 STX1A STX1B STXBP1 SULT4A1 SV2A SV2B SVOP SYN1 SYN2 SYN3 SYNGR1 SYNGR3 SYNJ1
SYP SYT1 SYT13 SYT3 TAGLN3 TBR1 TCEAL5 TCEAL6 TESPA1 TMEM132D TMEM132E-DT TMEM240 TMEM59L TRIM37 TTBK1 UNC13A UNC5A USP11 VAMP2 VSNL1 VSTM2A-OT1 WDR17 WDR7 YWHAH ZDHHC22

Kinase: PI4KA (phosphatidylinositol 4-kinase alpha)
